integrin-mediated signaling pathway
Homo sapiens, Harmonizome dataset GO Biological Process Annotations 2023

A series of molecular signals initiated by the binding of extracellular ligand to an integrin on the surface of a target cell, and ending with regulation of a downstream cellular process, e.g. transcription. (Gene Ontology, GO_0007229)

Link: http://amigo.geneontology.org/amigo/term/GO_0007229
Set type: biological process
Association: gene-biological process associations from curated gene annotations
Measurement: association by literature curation

Genes (86):
ABL1, ADAM10, ADAM11, ADAM15, ADAM9, ADAMTS1, ADAMTS13, ANGPTL3, APOA1, BCAR1, CCM2, CD40LG, CD47, CDC42, CDH17, CEACAM1, COL16A1, COL3A1, CUL3, DAB2, DOCK1, DST, ERBIN, FBLN1, FERMT2,
FERMT3, FGR, FN1, FYB1, FYB2, HCK, ILK, ISG15, ITGA1, ITGA10, ITGA11, ITGA2, ITGA2B, ITGA3, ITGA4, ITGA5, ITGA6, ITGA7, ITGA8, ITGA9, ITGAD, ITGAE, ITGAL, ITGAM, ITGAV,
ITGAX, ITGB1, ITGB1BP1, ITGB2, ITGB3, ITGB4, ITGB5, ITGB6, ITGB7, ITGB8, ITGBL1, LAMA5, MADCAM1, MPIG6B, MYH9, NEDD9, NELL1, NME2, ORC3, PLEK, PLPP3, PRAM1, PRKD1, PTK2, PTK2B,
PTN, PTPRA, RCC2, SEMA7A, SRC, SYK, TEC, THY1, TXK, ZNF304, ZYX
